Gene list: Monkeypox virus viral core cysteine proteinase
Species: Homo sapiens
Database: Enrichr library Virus-Host PPI P-HIPSTer 2020
Set type: human proteins that interact, or are predicted to interact, with a virus or viral protein
Resource: http://phipster.org/

Genes (47):
- APP (amyloid beta precursor protein)
- ARHGEF4 (Rho guanine nucleotide exchange factor 4)
- ATM (ATM serine/threonine kinase)
- BAG3 (BAG cochaperone 3)
- BRCA1 (BRCA1 DNA repair associated)
- CD8A (CD8 subunit alpha)
- CDK2 (cyclin dependent kinase 2)
- CSNK2A1 (casein kinase 2 alpha 1)
- EGFR (epidermal growth factor receptor)
- ELAVL1 (ELAV like RNA binding protein 1)
- EP300 (EP300 lysine acetyltransferase)
- EZR (ezrin)
- FN1 (fibronectin 1)
- GRB2 (growth factor receptor bound protein 2)
- GSK3B (glycogen synthase kinase 3 beta)
- HSPA5 (heat shock protein family A (Hsp70) member 5)
- IQUB (IQ motif and ubiquitin domain containing)
- ISG15 (ISG15 ubiquitin like modifier)
- MSN (moesin)
- NEDD8 (NEDD8 ubiquitin like modifier)
- NUB1 (negative regulator of ubiquitin like proteins 1)
- OASL (2'-5'-oligoadenylate synthetase like)
- PFAS (phosphoribosylformylglycinamidine synthase)
- RAD23B (RAD23 nucleotide excision repair protein B)
- RPS27A (ribosomal protein S27a)
- SFN (stratifin)
- SQSTM1 (sequestosome 1)
- SRC (SRC proto-oncogene, non-receptor tyrosine kinase)
- STAT1 (signal transducer and activator of transcription 1)
- STAT3 (signal transducer and activator of transcription 3)
- SUMO1 (small ubiquitin like modifier 1)
- SUMO2 (small ubiquitin like modifier 2)
- SUMO3 (small ubiquitin like modifier 3)
- TARS1 (threonyl-tRNA synthetase 1)
- TRIB3 (tribbles pseudokinase 3)
- TRIM28 (tripartite motif containing 28)
- UBB (ubiquitin B)
- UBC (ubiquitin C)
- UBD (ubiquitin like modifier D)
- UBQLN2 (ubiquilin 2)
- VCAM1 (vascular cell adhesion molecule 1)
- YWHAB (tyrosine 3-monooxygenase/tryptophan 5-monooxygenase activation protein beta)
- YWHAE (tyrosine 3-monooxygenase/tryptophan 5-monooxygenase activation protein epsilon)
- YWHAG (tyrosine 3-monooxygenase/tryptophan 5-monooxygenase activation protein gamma)
- YWHAH (tyrosine 3-monooxygenase/tryptophan 5-monooxygenase activation protein eta)
- YWHAQ (tyrosine 3-monooxygenase/tryptophan 5-monooxygenase activation protein theta)
- YWHAZ (tyrosine 3-monooxygenase/tryptophan 5-monooxygenase activation protein zeta)
